Organism: Homo sapiens
Source: Enrichr library Rummagene transcription factors
Set type: gene sets mined from supplementary tables of open-access papers
Resource: https://rummagene.com/

Genes (304):
ABCB8, ACBD4, ACLY, ACSM3, ACTG1, ADAR, AKT1, AKT2, ANKRD54, ANKRD9, AP3S1, APBA1, APC2, APMAP, ARHGAP25, ARL11, ARMC1, ARMC9, ARMCX5, ARPC5L, ARRB1, ATF6B, ATOX1, ATP1B3, ATP8B3,
B3GAT3, BBC3, BOLA3, BRD1, BRSK2, BSG, BTBD2, BUB1, CALR, CBFA2T3, CBX7, CCDC110, CCDC134, CCL28, CD302, CDC42BPG, CDH2, CDK5, CDK5RAP1, CEBPA, CFAP276, CFAP418, CHD1L, CHD4, CHMP7,
CIB2, CIP2A, CIZ1, CLCF1, CLCN7, CLIC4, CLPTM1, CMTR2, CREB5, CRLF3, CSTF3, CUEDC2, CXXC1, CYRIB, DAGLA, DCUN1D5, DDIT4, DDX6, DEFB115, DIDO1, DIMT1, DNAJC17, DNAJC19, DNPEP, DUSP4,
DYNLL2, DYSF, ECE1, EGR3, EP400, EPN1, ESPL1, EVI2B, EXOC6B, EXOSC3, FAM111A, FAM50B, FANCL, FBXO30, FBXW5, FCGR3A, FCGR3B, FKBP2, FKBP5, FLII, FOSL1, FRG2, FRG2B, FRG2C, FYB1,
GABARAPL2, GMEB1, GMFB, GNPTG, GOLGA2, GPALPP1, GPR141, GRB7, GSE1, GSK3A, GSTO1, GTF3C6, GUK1, H3C13, H3C14, H3C15, HCN3, HDDC2, HDGF, HOOK2, HSD17B11, HYOU1, INTS14, ITPKB, JMJD4,
KANSL3, KBTBD7, KCTD9, KDM5B, LIN7A, LONP1, LRRC75B, LRRC8B, LRWD1, LTBP2, MACROH2A1, MAN2A2, MAP3K9, MIF4GD, MLF1, MRGBP, MROH1, MSI2, MTIF2, MTM1, MYH9, NCOA6, NDUFS8, NFE2L1, NFIC,
NFKB1, NIPSNAP2, NPTX1, NR1D1, NR4A2, NSD1, NUDT18, NUP43, OR10P1, OSR1, P4HA1, PAM, PARN, PCMT1, PDS5A, PECAM1, PEX11B, PEX26, PHACTR4, PHF2, PIGF, PIK3IP1, PIP4K2A, PLEKHA2, PLPP5,
POGZ, POMGNT1, PPARA, PRDM2, PRICKLE3, PRR5L, PRR7, PTPDC1, PTRHD1, PTTG1, PTTG2, PTTG3P, PYGL, RAB11B, RAB18, RAB32, RAB35, RAB3D, RALGDS, RANBP6, RAP1GAP2, RASGEF1B, RBM43, RBSN, RCBTB2,
RLF, RLIM, RNF157, RNF19B, RNF222, RNF31, RNF34, RP9, RPL14, RPL37, RPN1, RPS19, RUMY1, RUMY2, RUMY3, RUMY4, S100A13, S100PBP, SART1, SCAP, SDCCAG8, SEC22B, SEC31A, SEL1L, SGO1,
SGPL1, SIN3B, SLC11A2, SLC12A4, SLC1A3, SLC25A40, SLC25A42, SLC25A45, SLC2A14, SLC2A3, SLC30A1, SLC30A9, SLC44A2, SLC5A2, SLCO4A1, SLFN12, SLFN12L, SMOX, SNAPIN, SNX12, SP140, SP140L, SPART, SPHK1, SRRM1,
SSX2IP, STK10, SYMPK, SYNGR2, TAF6, TARS2, TASL, TEF, TEX264, THOC1, TLCD3A, TMEM106B, TMEM273, TMEM41B, TPX2, TRAF6, TRANK1, TREML2, TRIM71, TRIT1, TRNAU1AP, TRPM6, TSC22D3, TTLL4, UBE2W,
UMAD1, UQCR11, USP15, USP32, USP6, UTP23, VMP1, VPS26C, WRAP73, XBP1, XRCC6, ZBP1, ZC3H3, ZC3H8, ZCCHC7, ZER1, ZFP82, ZFPL1, ZKSCAN2, ZNF202, ZNF267, ZNF384, ZNF429, ZNF467, ZNF696,
ZNF791, ZNF821, ZNF836, ZNF841

Gene list: PMC9229595-Table 2.xlsx-LPS Subset IX-Unnamed 14 IRF6
Study: PMC9229595
